# mog

Organism: Homo sapiens
Source: Harmonizome dataset GeneRIF Biological Term Annotations
Set type: biological term
Association: gene-biological term associations from literature-supported statements describing functions of genes
Measurement: association by literature curation

myelin oligodendrocyte glycoprotein. The product of this gene is a membrane protein expressed on the oligodendrocyte cell surface and the outermost surface of myelin sheaths. Due to this localization, it is a primary target antigen involved in immune-mediated demyelination. This protein may be involved in completion and maintenance of the myelin sheath and in cell-cell communication. Alternatively spliced transcript variants encoding different isoforms have been identified. [provided by RefSeq, Jul 2008] (NCBI Entrez Gene Database, 4340)

Genes (6):
- AQP4 (aquaporin 4)
- CD24 (CD24 molecule)
- HCRT (hypocretin neuropeptide precursor)
- HLA-DQB1 (major histocompatibility complex, class II, DQ beta 1)
- HLA-DRB1 (major histocompatibility complex, class II, DR beta 1)
- MOG (myelin oligodendrocyte glycoprotein)
